Alopecia
Homo sapiens, DisGeNET, all sources

UMLS: C0002170
Class: Disease or Syndrome

Score 0.3 or more (19):
- VDR (vitamin D receptor)
- SRD5A2 (steroid 5 alpha-reductase 2)
- HR (HR lysine demethylase and nuclear receptor corepressor)
- LSS (lanosterol synthase)
- HTRA1 (HtrA serine peptidase 1)
- EDNRA (endothelin receptor type A)
- AR (androgen receptor)
- MTHFR (methylenetetrahydrofolate reductase)
- ABCC2 (ATP binding cassette subfamily C member 2)
- CRH (corticotropin releasing hormone)
- ZDHHC13 (zDHHC palmitoyltransferase 13)
- PARP1 (poly(ADP-ribose) polymerase 1)
- RHOA (ras homolog family member A)
- ODC1 (ornithine decarboxylase 1)
- PRKAR1A (protein kinase cAMP-dependent type I regulatory subunit alpha)
- SUPV3L1 (Suv3 like RNA helicase)
- ZFP36 (ZFP36 zinc finger CCCH-type)
- TNFRSF10A (TNF receptor superfamily member 10a)
- BRD4 (bromodomain containing 4)

Score 0.1 to 0.3 (256):
FAR2, AIRE, HLA-DRB1, NUDT15, IL2RA, PTPN22, FOXN1, LIPH, LPAR6, HLA-DQA1, HLA-DQB1, FOXP3, MBTPS2, TRPV3, AHSG, BCL2, CTLA4, DSP, GJB2, ITGB6, SPP1, TGM1, TRPS1, ZMPSTE24, EBP,
TARDBP, RBM28, DCAF17, KRT74, DSG4, ACVR1, ADA, ABCD1, ALOX12B, ATR, BCS1L, BMP2, BRAF, BTD, BTK, C1QA, C1R, CASR, RUNX1, RUNX3, CD28, COL3A1, COL7A1, DDB2, DKC1,
DVL1, DVL3, EBF1, ERCC2, ERCC3, ERCC4, ERCC5, FGF5, FGFR1, FTL, KDSR, FZD2, GJA1, GJB3, GNA11, HFE, HLA-DRA, HLCS, HRAS, RBPJ, IL2RG, IL7R, EIF3E, IRAK1, IRF4,
JUP, KRAS, KRT6A, KRT6B, KRT16, KRT17, KRT81, KRT83, KRT85, KRT86, LAMA3, LAMB3, LAMC2, LIG4, LMNA, MAPT, MGP, MKLN1, MMP1, MSN, NOTCH1, NRAS, NSF, ROR2, OPHN1,
PARN, PAX3, PDGFA, PEX7, PEX14, PIK3R1, PKP1, PLEC, PRKACA, PRKD1, NECTIN1, RAG1, RAG2, RMRP, RORA, RPL21, ST3GAL4, SMARCA2, SNRPE, STAT4, TBX15, TCF4, TCF12, TERC, TERT,
TNFRSF1B, TWIST1, UROD, UROS, WNT5A, WNT6, XDH, XPA, XPC, SLC30A2, ALMS1, SSPN, SLC14A2, OFD1, IKBKG, TP63, IQGAP1, CLDN1, RECQL4, FADS2, FAM53B, VGLL4, HDAC9, PLEKHM1, ZC3H11A,
SRRM1, STUB1, WARS2, MTX2, GJB6, PNPLA6, EDAR, FAF1, KLF8, VSIG4, ZHX3, GSE1, ARHGEF9, SASH1, EXOSC2, SETBP1, AUTS2, ABCA12, TINF2, DKK2, KLF15, MEMO1, ABHD5, RTEL1, TSPEAR-AS1,
TSPEAR, SOX18, RIN2, DLL4, CASZ1, C2orf42, WRAP53, SLC29A3, LGR4, NOP10, HAUS7, TTC27, SLC39A4, CHD7, NHP2, EXOC2, BTNL2, DUSP22, MRPS22, BBX, ARHGAP31, DOCK6, ZNF462, ALOXE3, TRMT11,
ALX4, THADA, PERP, MCCC2, NXN, DCLRE1C, PORCN, EPS8L3, USB1, CTC1, WNT10A, COL18A1, LRMDA, ANTXR1, DPY30, PRDM6, SLITRK1, TWIST2, GJB4, EDARADD, DRAIC, APCDD1, CIROZ, TMEM74, SPPL2C,
UBR1, LINC00311, SPAG17, CERS3, ZBTB38, OFCC1, LINC00670, EOGT, PNPLA1, PUDPP2, RSPO2, NIPAL4, NANOGP9, FAM111B, TEX41, HULC, MAPT-AS1, RNU4ATAC, ZFHX4-AS1, LINC01432, ZBED6, HOXD-AS2, MKLN1-AS, MTND1P31, AADACL2-AS1,
LINC01494, LINC02745, RORA-AS1, WARS2-AS1, LINC01681, LINC01995

Score below 0.1, mostly text-mined (216):
IL1B, IFNG, TNF, AGA, CYP19A1, IL1A, IL1RN, IL17A, KLK3, FAS, CRP, CYP27B1, IL4, DKK1, CTNNB1, DSC2, DSC3, EGFR, FLG, GPT, IGF1, IL2, IL18, ISG20, MIF,
NF1, NFE2L2, NOTCH4, PPARG, PRL, PTH, SOAT1, SRD5A1, CLRN1, KLRK1, CD274, TLR7, TLR9, ACER1, HT, VAMAS6, IL31, KLRC4-KLRK1, ABO, ACAT1, AHR, ALB, ALOX15, ANGPT2, APEX1,
BIRC5, APOC1, FASLG, ATP5PF, C4BPA, CACNB4, CAMP, CASP3, CASP9, CDSN, FOXN3, CHRM3, LTB4R, PLK3, COL1A1, CP, CST6, CTBP1, CTSB, DCN, ACE, DMD, DSG3, EDA, EGF,
EIF4E, ERBB2, FGF7, FUT3, GABPA, GATA3, OPN1MW, GH1, GRB10, CXCL1, CXCL2, GSK3B, GZMB, HLA-C, HLA-G, HOXB8, HSD3B1, HSD11B1, HSPA1B, ICAM1, IGFALS, IL6, IL7, IL10, IL16,
IRF5, JAK1, KRT15, LDLR, MC2R, MC4R, NR3C2, CD200, MPZ, MT-CO2, MX1, MYB, NUCLEOLIN, NFKB2, NINJ1, NOS3, PAK1, PAM, PCYT1A, PDC, PGR, PLCD1, POLD1, PPIA, MAP2K7,
PRNP, PTGDS, PTGS2, RBP1, RFC1, CCL2, SHBG, SHMT1, SLC19A1, SNRPD1, SOD1, SRY, STAT1, TAP1, TAFAZZIN, TRBV20OR9-2, PRDX2, TGFB1, TGFB2, TH, TLR1, TNNI3, TP53, TPMT, TRAF1,
TYMS, UBTF, BEST1, WNT10B, TCL1A, DGAT1, ZPR1, SOCS3, ATG12, XPR1, TCL1B, ARHGEF10, ABCB6, MPZL2, MCRS1, SH2B2, STAMBP, PSIP1, ICOSLG, CABIN1, ATP6V0A2, SGK3, ARIH1, SLITRK5, LRIT1,
FGF20, IL36RN, INVS, HPGDS, CXXC5, IL23A, DPP8, GPRC5D, FMN2, KMT5AP1, TTC7A, EDA2R, ATOD1, BCL11B, CARD14, SHCBP1, PDCD1LG2, SETD7, MED25, MCHR2, LMLN, KRT71, TIRAP, FCRL3, SLC5A11,
RBM45, IL23R, AFG2A, NUDT10, MPZL3, LINC01193, MIR22, MIR29A, MIR30B, RPS7P5, OPN1MW2, AHSG, APMR2, OPN1MW3, MTCO2P12, LINC02605
